GO Biological Process Annotations 2023
Organism: Homo sapiens
Source: Harmonizome
curated annotations of genes with biological processes

ADIPOQ, PDGFB (regulation of metanephric mesenchymal cell migration; Any process that modulates the frequency, rate or extent of metanephric mesenchymal cell migration. (Gene Ontology, GO_2000589))
WDR82, ZC3H4 (regulation of lncRNA transcription)
ARHGAP11B, HEG1, RASIP1 (negative regulation of membrane permeability)
APOE, ERLIN1, ERLIN2, SH2D2A, SOD1 (negative regulation of sterol biosynthetic process)
AP2A1, CLTC, EGF, NFKB1, PDGFB, TGFB1 (regulation of hyaluronan biosynthetic process; Any process that modulates the frequency, rate or extent of hyaluronan biosynthetic process. (Gene Ontology, GO_1900125))
XRCC1 (positive regulation of DNA ligase activity)
LNPK (endoplasmic reticulum tubular network maintenance)
APOE (regulation of heparan sulfate proteoglycan binding)
ABCB10, ABCB7, SLC6A9 (positive regulation of heme biosynthetic process)
BUD23, TRMT112 (rRNA (guanine-N7)-methylation)
CAMK2D, FNTA, MAPK8 (regulation of deacetylase activity)
FGFR2 (bud elongation involved in lung branching; The process in which a bud in the lung grows out from the point where it is formed. (Gene Ontology, GO_0060449))
ABCA2, PRKCD, SAMD8 (regulation of sphingolipid biosynthetic process; Any process that modulates the rate, frequency or extent of sphingolipid biosynthesis. Sphingolipid biosynthesis is the chemical reactions and pathways resulting in the formation of sphingolipids, any of a class of lipids containing the long-chain amine diol sphingosine or a closely related base (a sphingoid). (Gene Ontology, GO_0090153))
PRKRA, TARBP2 (regulation of gene silencing by RNA; Any process that regulates the rate, frequency, or extent of gene silencing by RNA. Gene silencing by RNA is the process in which RNA molecules inactivate expression of target genes. (Gene Ontology, GO_0060966))
ARL13B (formation of radial glial scaffolds; The formation of scaffolds from a radial glial cell. The scaffolds are used as a substrate for the radial migration of cells. (Gene Ontology, GO_0021943))
SLC30A2 (zinc ion import into lysosome)
ANXA1, ANXA8, ANXA8L1, PLA2R1 (negative regulation of phospholipase A2 activity; Any process that stops, prevents or reduces the frequency, rate or extent of phospholipase A2 activity. (Gene Ontology, GO_1900138))
TERF2 (negative regulation of beta-galactosidase activity)
PAOX (positive regulation of spermidine biosynthetic process; Any process that activates or increases the frequency, rate or extent of spermidine biosynthetic process. (Gene Ontology, GO_1901307))
WRAP53 (protein localization to Cajal body)
ACMSD (regulation of quinolinate biosynthetic process)
PPTC7 (regulation of ubiquinone biosynthetic process)
ASAP1, ATP10A, DNM2, SH3GLB1, WASL (regulation of membrane tubulation; Any process that modulates the frequency, rate or extent of membrane tubulation. (Gene Ontology, GO_1903525))
PAOX (regulation of spermidine biosynthetic process; Any process that modulates the frequency, rate or extent of spermidine biosynthetic process. (Gene Ontology, GO_1901304))
SLC30A2 (zinc ion import into mitochondrion)
SLC5A6 (pantothenate transmembrane transport; The directed movement of pantothenate into, out of or within a cell, or between cells, by means of some agent such as a transporter or pore. Pantothenate is the anion of pantothenic acid, the amide of beta-alanine and pantoic acid; it is a B complex vitamin that is a constituent of coenzyme A and is distributed ubiquitously in foods. (Gene Ontology, GO_0015887))
ETFBKMT (negative regulation of electron transfer activity)
ERCC2 (positive regulation of mitotic recombination)
SRRD, TMEM14A, TMEM14B, TMEM14C, TMEM14DP, TMEM14EP (regulation of tetrapyrrole biosynthetic process)
ACMSD (negative regulation of quinolinate biosynthetic process)
